Organism: Mus musculus
Source: miEAA, miRWalk GO mature

microRNAs (1):
- mmu-miR-1a-3p

microRNA set: GO0015935 small ribosomal subunit
